# ZMAT1 (zinc finger matrin-type 1)

Organism: Homo sapiens
Source: ChEA3 tissue library, lung
Content: genes co-expressed with the factor in samples of this tissue

Co-expressed genes (300):
ARGLU1, WSB1, AMY2B, RBM6, DDX17, ECHDC2, GSAP, SRSF11, SLC25A27, CLK1, GOLGA8A, SLC15A2, CIRBP, NOD1, ZDHHC11B, COL4A3, RNPC3, TTLL3, NKTR, GOLGA8B, NPNT, PPP1R13B, ANKRD29, SFTA3, CBX7,
CENATAC, DMTF1, TAPT1, OGA, RTKN2, RSRP1, ANAPC4, JMJD7-PLA2G4B, AHSA2P, TNS1, SRSF5, SELENOP, MYO15B, N4BP2L2, ADGRF5, ENTREP1, KLKB1, CALCOCO1, SNX1, TDRD10, HLF, RBM26, EVL, ZRANB2, TMT1A,
UBA7, ADCY4, MTARC2, CHKB, HNRNPH1, GABBR1, PHYKPL, WDR91, NEIL1, CFLAR, PDZD2, VPS36, ABCA8, YTHDC1, NOTCH4, EMP2, ZNF83, CGNL1, ABCA10, MARF1, CYP4V2, CYP2B7P, TNFRSF14, RBM5, SMARCA2,
LMO7, TUBGCP6, CLIC5, ALS2CL, ZFP36L1, ACADL, ENOSF1, GOLGA8N, CRY2, PREX2, GPRASP1, SYT15, UBL3, CTSO, ATP8A1, RAB11FIP1, TMPRSS2, NEBL, RBM25, FMO2, ERG, FAM20A, EPB41L5, PRDM2, AP000347.2,
TRA2A, CIITA, SRRM2, TPPP, NR3C2, RGPD6, SHROOM4, AQP4, CCDC191, GPD1L, MAN2C1, BTG2, ARMCX4, ABI3BP, PGGHG, ITM2B, IGIP, SLC34A2, FAM184A, DOCK4, RP13-104F24.1, AQP1, ADH1B, CFAP44, COL6A6,
ZNF204P, RCOR3, EZH1, DYRK1A, SLC39A8, TNS2, NPIPB5, SELENBP1, UNC13B, MLLT6, STARD9, AFDN, RP5-966M1.6, BTNL9, CACNA2D2, ITSN2, GRAMD2A, PLEKHM1P1, ANOS1, LUC7L3, SECISBP2L, PNPLA7, MT-ND6, ZNF266, XAF1,
IGSF10, EFCC1, ZNF662, STAT6, STEAP4, ATP13A4, FNBP4, PCMTD2, PER1, AFF1, FOS, GIMAP8, VEGFA, DUOX1, ZMYM6, KDM5D, GTF2IRD2B, MYO5C, KCTD12, NAIP, QKI, ARHGEF26, NR4A1, ZNF10, TSPOAP1,
ARHGEF2, CYBRD1, RAPGEF3, RAPGEF5, GGA2, MEF2A, SORBS1, CAPN3, ABCA5, SAMHD1, GAB1, FAM111A, CD34, CYYR1, USP54, C2CD5, CSAD, GNAQ, SENP6, SLC5A9, ACSS1, FCHO2, ARHGEF15, CEPT1, VASH1,
RNF146, PRDM16, KIAA0408, RP11-949J7.8, CYP4Z1, NHLRC3, NRBP2, LAMP3, ERCC5, RASGRF1, SLC25A36, KLF9, FRY, SFTPA1, MTMR10, RASSF4, PLA2G4F, NEDD4L, ZFP36, SNED1, PTPRB, WIF1, CTSH, NXF1, KLF4,
ATXN7, DENND3, SPARCL1, PLXNA2, CELF2, RBMS1, AXIN2, ANKRD6, CYTH1, FAM193B, ACE, ECM2, ZDHHC17, RP11-488L18.4, TSPAN12, TACC1, CCNL2, PLCB2, NKX2-1, RUFY3, GRIPAP1, PPP1R12B, ARRDC3, HNRNPDL, CMAHP,
C1orf116, TMEM74B, INTS6L, SH3D19, CASZ1, NDNF, SLFN11, SUSD2, ETV1, CNTN6, LMTK1, SFTPA2, DAAM2, SHE, PARP14, CD302, SFTPC, SHANK3, ZNF33A, TRANK1, REV1, GRIA1, RBL2, CD93, TIA1,
RPGR, LRRC36, AGR3, FAM13C, ZFP3, TMEM125, RGCC, EDNRB, TIMP3, BCL6, CARD8, CPAMD8, EPAS1, ATP2C2, BTN3A3, ZNF655, APOL3, SLC6A1, CCDC186, DIPK2B, SACM1L, BMP5, TMEM63A, LRP2BP, UTRN
